Gene list: PMC10376127__F1
Species: Homo sapiens
Database: Harmonizome dataset PFOCR Pathway Figure Associations 2024
Description: Coenzyme Q functions (Pathway Figure Optical Character Recognition, )
Study: PMC10376127
Link: https://pfocr.wikipathways.org/figures/PMC10376127__F1.html
Set type: pathway
Association: protein-pathway associations extracted from figures in published literature
Measurement: association by literature curation

Genes (9):
DHODH, PRODH, SARDH, CHDH, DMGDH, ETFDH, C2, NQO1, C3
